Organism: Homo sapiens
Source: Enrichr library Rummagene signatures
Set type: gene sets mined from supplementary tables of open-access papers
Resource: https://rummagene.com/

Labelled up (220):
ASPH, EMG1, CCAR1, MAP2K2, RPN1, ACTN4, MCM6, LAMA3, CDK11A, ATAD3B, SHMT2, PICK1, RPS6, H3C14, ALDOA, AKR1C1, UPF2, SPTAN1, PCBP1, SDHA, VCP, CBX5, RPL7, TSPAN15, DNAJB1,
RPL8, CFL1, MAP1A, CFAP58, H2AZ2, HSPA5, DDX5, HNRNPC, F3, ARHGEF28, A1CF, MRPL32, YWHAB, CHMP4B, H1-4, CHCHD3, RPL15, CTCFL, GPC4, ERLIN1, HADH, GPD2, NAE1, SHANK2, PSMD6,
TPD52, COL2A1, MBTD1, H3C13, LRP5, RPL3, CTNNA1, GFPT2, ATP5PO, HSPH1, IER5, DDX46, HYOU1, AHSG, SF3A1, STIP1, HMGB1, ACTG1, TKT, RPA1, ITGA6, SAE1, NIPSNAP2, SYNCRIP, ALAS1,
RBBP7, GOT1, PDIA3, SUB1, MRPL38, PRKDC, MRPS17, NEFL, SLC4A2, POSTN, WBP11, U2AF2, HSD17B4, EPCAM, GOSR1, TMPRSS4, STT3B, COPA, HNRNPA1, IMMT, H2AZ1, UQCRFS1P1, ATAD3A, CD55, VDAC1,
RPL21, ITGA2, DUSP16, ZHX3, PSMC5, HNRNPCL4, UHRF1, IGFBP2, ITGB6, NFAT5, TRIP11, HMGB2, CYFIP1, TSN, H2AC12, APOH, CKAP4, EVI2A, GRIPAP1, PSMC6, DDB1, POLDIP3, PRDX6, TTR, UBE3A,
HABP2, BANF1, CREBBP, B4GALT1, S100A6, CD59, PGAM4, AKR1C2, RSL1D1, PIP4K2C, HNRNPA1L2, ALDH1A3, HSP90B1, PHB2, UBTF, RPS13, UQCRFS1, STT3A, PTCHD3, RPL6, CTTN, RPS16, VEGFA, RBP4, ERLIN2,
PDIA6, ARHGDIA, EP300, LONP1, RPS2, TOP1, RPL5, HSP90B2P, HMGB3, MYH10, LDHA, UMPS, CANX, GRXCR2, RHEB, ATAD3C, MRPL3, SRRM2, EFHD2, CDK11B, ZNF148, H3C15, TMPO, DOCK1, DDX54,
CHMP4BP1, NDE1, SLC25A24, LRPPRC, HNRNPCL2, HNRNPCL1, SF3A2, LTV1, ARPC4, API5, FEN1, RPN2, PPIB, AKR1C3, KIAA1217, WARS1, F9, EML1, PGAM1, MTO1, CHCHD6, LAMA2, DDX17, CLIC4, EEF2,
CTSC, PHB1, AIFM1, RPS18, HNRNPA1L3, FLNA, AKR1C4, CAMK2D, BLMH, TIAM1, EDF1, HSD17B2, SLC3A2, ACSM4, CAV1, RPL26L1, AMOT, RPS14, RPL26, ZNF292

Gene set: PMC9854375-peerj-11-14384-s002.xlsx-Up GO2Protein-Gene Name
Study: PMC9854375
